# positive regulation of lymphocyte differentiation

Organism: Macaca mulatta
Source: Gene Ontology annotations
Aspect: biological process
Evidence codes: IEA electronic annotation

Any process that activates or increases the frequency, rate or extent of lymphocyte differentiation.

Genes annotated directly: involved in, IEA (4):
IL2, NCKAP1L, PRKDC, SYK

Further genes annotated to more specific terms (62):
AMBRA1, ANXA1, AP3B1, ATP11C, AXL, BCL6, BRD2, CBFB, CD46, DDRGK1, DUSP10, EP300, FOXO3, FOXP3, GAS6, GATA3, GLI3, IHH, IL18, IL23A, IL36B, IL4, IL4I1, INPP5D, KAT5,
KLHL25, MALT1, MAMU-DRA, MDK, MMP14, NKAP, NLRP3, NXPE3, OPA1, PCID2, PCK1, PIK3R6, PRKCZ, RAG1, RARA, RASGRP1, RHOA, RHOH, RUNX3, SART1, SHH, SOCS1, SOCS5, SOX13, SOX4,
SPI1, TAPBPL, TGFB1, TNFSF9, VNN1, VSIR, XBP1, ZAP70, ZBTB1, ZBTB16, ZBTB7B, ZMIZ1

Identifier: GO:0045621
Synonyms: up regulation of lymphocyte differentiation; up-regulation of lymphocyte differentiation; upregulation of lymphocyte differentiation
Parent terms: is a regulation of lymphocyte differentiation; is a positive regulation of lymphocyte activation; is a positive regulation of leukocyte differentiation
Regulates: positively regulates lymphocyte differentiation
Child terms with annotated genes: positive regulation of natural killer cell differentiation (4); positive regulation of B cell differentiation (10); positive regulation of T cell differentiation (55)
